cytoplasmic stress granule
Mus musculus, Gene Ontology annotations

A dense aggregation in the cytosol composed of proteins and RNAs that appear when the cell is under stress.

Identifier: GO:0010494
Synonyms: cytoplasmic mRNP granule; stress granule
Parent terms: is a cytoplasmic ribonucleoprotein granule
Aspect: cellular component
Evidence codes: IBA biological aspect of ancestor; IDA direct assay; IEA electronic annotation; ISO sequence orthology; ISS sequence or structural similarity

Genes annotated directly (42):
- Atxn2 (ataxin 2): is active in, IBA | located in, ISO
- Atxn2l (ataxin 2-like): is active in, IBA | located in, ISS; ISO
- Caprin1 (cell cycle associated protein 1): located in, IDA PMID:21933836; ISS; ISO; IEA
- Cirbp (cold inducible RNA binding protein): located in, IDA PMID:17967451
- Ddx1 (DEAD box helicase 1): located in, IDA PMID:21933836; ISS; IEA; ISO
- Ddx3x (DEAD box helicase 3, X-linked): located in, IDA PMID:31511697; ISS; IEA; ISO
- Eif2s1 (eukaryotic translation initiation factor 2, subunit 1 alpha): located in, IDA PMID:19861488; IEA
- Elavl1 (ELAV like RNA binding protein 1): located in, IDA (existence overlaps cellular response to oxidative stress) PMID:27430620; IDA PMID:27616329; IEA
- Fmr1 (fragile X messenger ribonucleoprotein 1): is active in, IBA; ISO | located in, IDA (part of CNS neuron (sensu Vertebrata); part of cerebral cortex) PMID:21933836; IEA; ISO
- Fxr1 (FMR1 autosomal homolog 1): is active in, IBA; IEA; ISO | located in, IEA
- Fxr2 (FMR1 autosomal homolog 2): is active in, IBA; ISO
- G3bp1 (G3BP stress granule assembly factor 1): is active in, IBA; ISO | located in, IDA PMID:18625844; IDA (existence overlaps cellular response to oxidative stress) PMID:27430620; IDA PMID:32535204; IEA; 1 more
- G3bp2 (G3BP stress granule assembly factor 2): is active in, IBA | located in, IEA; ISO
- Grb7 (growth factor receptor bound protein 7): located in, IDA PMID:18273060
- Heca (hdc homolog, cell cycle regulator): is active in, ISO
- Hnrnpk (heterogeneous nuclear ribonucleoprotein K): located in, IDA (existence overlaps cellular response to oxidative stress) PMID:27430620
- Khsrp (KH-type splicing regulatory protein): located in, IDA PMID:21933836
- Kpna2 (karyopherin subunit alpha 2): located in, IDA (existence overlaps cellular response to oxidative stress) PMID:27430620
- Kpnb1 (karyopherin subunit beta 1): located in, IDA (existence overlaps cellular response to oxidative stress) PMID:27430620
- Larp4 (La ribonucleoprotein 4): colocalizes with, ISO | is active in, IBA | located in, IEA
- Larp4b (La ribonucleoprotein 4B): is active in, IBA | located in, ISS; ISO
- Mbnl1 (muscleblind like splicing regulator 1): located in, ISS; ISO
- Mcrip2 (MAPK regulated corepressor interacting protein 2): is active in, IDA PMID:34088848 | located in, ISS; IEA; ISO
- Nanos3 (nanos C2HC-type zinc finger 3): located in, IDA PMID:19861488; IEA
- Nufip2 (nuclear FMR1 interacting protein 2): is active in, IBA | located in, IEA; ISO
- Pabpc1 (poly(A) binding protein, cytoplasmic 1): is active in, IBA | located in, ISO; ISS; IEA
- Pabpc4 (poly(A) binding protein, cytoplasmic 4): located in, ISO; IEA
- Pqbp1 (polyglutamine binding protein 1): located in, IDA PMID:21933836
- Prkaa2 (protein kinase, AMP-activated, alpha 2 catalytic subunit): located in, IDA (existence overlaps cellular response to oxidative stress) PMID:27430620
- Pum2 (pumilio RNA-binding family member 2): located in, IDA PMID:16775137; IDA PMID:19861488; ISO
- Qki (quaking, KH domain containing RNA binding): is active in, ISO | located in, IEA
- Rbfox1 (RNA binding protein, fox-1 homolog (C. elegans) 1): is active in, ISO | located in, ISO
- Rc3h1 (RING CCCH (C3H) domains 1): is active in, IBA | located in, IDA PMID:15917799; IDA PMID:20639877; IDA PMID:26000482; IDA PMID:26255671
- Rock1 (Rho-associated coiled-coil containing protein kinase 1): is active in, IBA | located in, IDA (existence overlaps cellular response to oxidative stress) PMID:27430620
- Rptor (regulatory associated protein of MTOR, complex 1): located in, ISS; ISO
- Stau1 (staufen double-stranded RNA binding protein 1): is active in, IBA | located in, IDA PMID:19825938; IEA
- Stau2 (staufen double-stranded RNA binding protein 2): is active in, IBA | located in, ISO; IEA
- Tia1 (cytotoxic granule-associated RNA binding protein 1): located in, IDA PMID:21933836; IDA PMID:22022532; IDA (existence overlaps cellular response to oxidative stress) PMID:27430620; IDA PMID:29298433; 3 more
- Tial1 (Tia1 cytotoxic granule-associated RNA binding protein-like 1): located in, IDA PMID:19825938; IDA PMID:19861488; IEA; ISO
- Trim21 (tripartite motif-containing 21): is active in, ISS; ISO | located in, IEA
- Trim25 (tripartite motif-containing 25): is active in, ISO | located in, IEA; ISO
- Znfx1 (zinc finger, NFX1-type containing 1): is active in, ISS; IEA; ISO | located in, IEA

Genes annotated directly: is active in, IBA | located in, ISS; IEA; ISO (6):
- Larp1 (La ribonucleoprotein 1, translational regulator)
- Igf2bp1 (insulin-like growth factor 2 mRNA binding protein 1)
- Igf2bp2 (insulin-like growth factor 2 mRNA binding protein 2)
- Ddx6 (DEAD-box helicase 6)
- Zfand1 (zinc finger, AN1-type domain 1)
- Igf2bp3 (insulin-like growth factor 2 mRNA binding protein 3)

Genes annotated directly: located in, ISO (9):
Ago2, Ang2, Ang3, Ang4, Ang5, Ang6, Bpi, Celf1, Prrc2b

Genes annotated directly: located in, ISS; IEA; ISO (24):
C9orf72, Dazap2, Dhx36, Dyrk3, Eif3b, Eif4e, Eif4g1, Endov, Habp4, Hipk2, Lin28a, Lsm14a, Mcrip1, Ogfod1, Rbm4, Rbpms, Rbpms2, Rnf135, Vcp, Ybx1, Ythdf1, Ythdf2, Ythdf3, Zfp36

Genes annotated directly: located in, IEA (14):
- Eif4a1 (eukaryotic translation initiation factor 4A1)
- Pabpc2 (poly(A) binding protein, cytoplasmic 2)
- Pkp1 (plakophilin 1)
- Nxf2 (nuclear RNA export factor 2)
- Usp5 (ubiquitin specific peptidase 5 (isopeptidase T))
- Tardbp (TAR DNA binding protein)
- Nxf3 (nuclear RNA export factor 3)
- Ubap2l (ubiquitin-associated protein 2-like)
- Prrc2c (proline-rich coiled-coil 2C)
- Casc3 (exon junction complex subunit)
- Nxf1 (nuclear RNA export factor 1)
- Mov10 (Mov10 RISC complex RNA helicase)
- Parp12 (poly (ADP-ribose) polymerase family, member 12)
- Csde1 (cold shock domain containing E1, RNA binding)

Genes annotated directly: is active in, IBA (6):
- Ddx25 (DEAD box helicase 25)
- Ssb (small RNA binding exonuclease protection factor La)
- Rc3h2 (ring finger and CCCH-type zinc finger domains 2)
- Ddx19a (DEAD box helicase 19a)
- Pabpc1l (poly(A) binding protein, cytoplasmic 1-like)
- Pabpc4l (poly(A) binding protein, cytoplasmic 4-like)

Genes annotated directly: located in, IEA; ISO (5):
Ang, Ctsg, Gigyf2, Pabpc6, Pum1
